Gene set: regulation of protein localization to plasma membrane
Species: Homo sapiens
Database: Harmonizome dataset GO Biological Process Annotations
Description: Any process that modulates the frequency, rate or extent of protein localization to plasma membrane. (Gene Ontology, GO_1903076)
Link: http://amigo.geneontology.org/amigo/term/GO:1903076
Set type: biological process
Association: gene-biological process associations from curated gene annotations
Measurement: association by literature curation

Genes (55):
- ACSL3 (acyl-CoA synthetase long chain family member 3)
- AKT1 (AKT serine/threonine kinase 1)
- AP2M1 (adaptor related protein complex 2 subunit mu 1)
- APPL1 (adaptor protein, phosphotyrosine interacting with PH domain and leucine zipper 1)
- AR (androgen receptor)
- ARF6 (ARF GTPase 6)
- ARHGEF16 (Rho guanine nucleotide exchange factor 16)
- BCL2L1 (BCL2 like 1)
- CIB1 (calcium and integrin binding 1)
- CLIP3 (CAP-Gly domain containing linker protein 3)
- CLTC (clathrin heavy chain)
- CNST (consortin, connexin sorting protein)
- CSK (C-terminal Src kinase)
- DAB2 (DAB adaptor protein 2)
- DLG1 (discs large MAGUK scaffold protein 1)
- DPP10 (dipeptidyl peptidase like 10)
- EPHA2 (EPH receptor A2)
- GOPC (golgi associated PDZ and coiled-coil motif containing)
- GPER1 (G protein-coupled estrogen receptor 1)
- ITGA3 (integrin subunit alpha 3)
- ITGB1 (integrin subunit beta 1)
- KIF5B (kinesin family member 5B)
- LDLRAP1 (low density lipoprotein receptor adaptor protein 1)
- LRRC15 (leucine rich repeat containing 15)
- LYPLA1 (lysophospholipase 1)
- LYPLAL1 (lysophospholipase like 1)
- LZTFL1 (leucine zipper transcription factor like 1)
- NKD2 (NKD inhibitor of Wnt signaling pathway 2)
- NUMB (NUMB endocytic adaptor protein)
- PDPK1 (3-phosphoinositide dependent protein kinase 1)
- PID1 (phosphotyrosine interaction domain containing 1)
- PIK3R1 (phosphoinositide-3-kinase regulatory subunit 1)
- PKDCC (protein kinase domain containing, cytoplasmic)
- PPFIA1 (PPFI scaffold protein A1)
- PPP2R5A (protein phosphatase 2 regulatory subunit B'alpha)
- PRKCI (protein kinase C iota)
- RACK1 (receptor for activated C kinase 1)
- RAMP3 (receptor activity modifying protein 3)
- RANGRF (RAN guanine nucleotide release factor)
- RER1 (retention in endoplasmic reticulum sorting receptor 1)
- RHOG (ras homolog family member G)
- RHOQ (ras homolog family member Q)
- SORBS1 (sorbin and SH3 domain containing 1)
- STX3 (syntaxin 3)
- STX4 (syntaxin 4)
- STX7 (syntaxin 7)
- STX8 (syntaxin 8)
- TMBIM1 (transmembrane BAX inhibitor motif containing 1)
- TMEM59 (transmembrane protein 59)
- TREM2 (triggering receptor expressed on myeloid cells 2)
- VAMP4 (vesicle associated membrane protein 4)
- VAMP8 (vesicle associated membrane protein 8)
- VPS4A (vacuolar protein sorting 4 homolog A)
- VTI1B (vesicle transport through interaction with t-SNAREs 1B)
- WNK3 (WNK lysine deficient protein kinase 3)
